Organism: Bos taurus
Source: Gene Ontology annotations
Aspect: biological process
Evidence codes: IEA electronic annotation; ISS sequence or structural similarity

Genes annotated directly (2):
- DXO (decapping exoribonuclease): involved in, ISS
- ZC3H18 (zinc finger CCCH-type containing 18): involved in, IEA

Further genes annotated to more specific terms (55):
AGO2 AGO3 ALKBH5 CNOT1 CNOT3 CNOT7 CNOT9 CPEB3 DCP1A DCP1B DCP2 DCPS DHX36 DIS3L2 DND1 FTO FXR1 GTSF1 LSM1 METTL14 METTL16 MOV10 NANOS1 NANOS2 NANOS3
PABPN1L PAN2 PAN3 PARN PATL1 PATL2 PDE12 PIWIL1 PIWIL2 PNLDC1 PNPT1 PUM1 RC3H1 RC3H2 RIDA ROCK1 SAMD4B TARDBP TUT1 TUT4 TUT7 YTHDF1 YTHDF2 YTHDF3 ZC3H12A
ZC3H12B ZC3H12D ZFP36 ZFP36L1 ZFP36L2

GO term: RNA destabilization
Any process that decreases the stability of an RNA molecule, making it more vulnerable to degradative processes.
Identifier: GO:0050779
Parent terms: is a positive regulation of catabolic process; is a regulation of RNA stability; is a positive regulation of RNA metabolic process
Regulates: positively regulates RNA catabolic process
Child terms with annotated genes: mRNA destabilization (55)
